GATA3 (part 3 of 4)
Homo sapiens, Harmonizome dataset ENCODE Transcription Factor Targets

GATA binding protein 3. This gene encodes a protein which belongs to the GATA family of transcription factors. The protein contains two GATA-type zinc fingers and is an important regulator of T-cell development and plays an important role in endothelial cell biology. Defects in this gene are the cause of hypoparathyroidism with sensorineural deafness and renal dysplasia. [provided by RefSeq, Nov 2009] (NCBI Entrez Gene Database, 2625)

Link: http://www.ncbi.nlm.nih.gov/gene/2625
Set type: transcription factor
Association: target gene-transcription factor associations by binding of transcription factor near transcription start site of gene
Measurement: transcription factor DNA-binding by ChIP-seq

Genes, continued:
ACADVL, NUBP1, ME1, SPPL3, VGLL1, MTRES1, SPG21, TRMT61B, GUCY1A2, PMM1, AQP10, SGSM2, CALU, CA2, NEUROD4, ARRDC4, PCDHA13, NUP62, ZNF729, IMP3, GLRA1, P2RY11, GRIK3, RAB1B, LIN7C,
USP9X, TOR1AIP1, KIZ, ATP1B3, VCL, INTS2, GHR, TIMM9, DNAJC12, PNPLA6, FUZ, ZNF740, ZNF687, TBL1X, PARL, HUS1B, PTCHD3, BBS9, SEPTIN6, MIRLET7BHG, PIAS3, PRKAR1A, NALCN, PNRC1, DNAAF3,
L3HYPDH, MIR3685, CEP78, SNORD114-28, TIGAR, HMGA2, FIGN, ATRN, SDCCAG8, DAAM1, RAPGEF6, HDHD2, PSMD11, HES7, LCA5, PPP6C, GNAO1-AS1, DCAF17, PTDSS1, SNAPC3, EWSAT1, ZHX1, ZNF737, SNORA9, EFEMP1,
ZNF354A, SMARCC2, H2BC15, SCT, POLG, TMEM38B, PYROXD1, CENPO, RCOR2, CLEC16A, LOC100507140, SRXN1, NFE2L2, GPS2, TRIM47, KCNMB4, CAVIN2, ANKRD34B, HSF2BP, ASNS, VAT1, PADI1, ZNF585B, TOP3B, MIR100HG,
DEFB114, FRAT1, ZNF221, MCAT, PSMC2, LY6D, MIR4272, ST7-OT3, ABI1, SPDL1, ZBTB20, PVALB, MIR133B, CDC6, SCRN3, KIF16B, SKP1P2, TMEM102, OPN5, CUL5, SNORD76, CIAO3, TMEM134, IL27, SMC1B,
MID1IP1, MRPS15, RBM8A, SHF, PTPN12, PIP4K2B, NCR3LG1, KLLN, WBP4, LMAN1, SNPH, KLRF2, THBD, ITGA8, LMBRD2, NT5C2, DHDDS, TUT1, MIR3973, POLR2J4, BAX, HNRNPKP3, BID, NECTIN4, SUCO,
CAT, IL1RAP, ITGB8, GTF2H5, TMEM139, PRAF2, NYAP2, IGF1, CNGB3, ERMP1, GNA12, MKRN2, LRRC24, HSD3B1, DGAT2, VNN2, ARL8B, PDZD7, PSMD5, STXBP4, TAB3, MIR103A1, GLDN, EFNB2, MIR4713,
PLXNA2, ACCS, DRC3, MTX3, CREBL2, DKFZP586I1420, MIMS2, NAA20, RCAN3AS, PIERCE1, ERCC5, INAFM1, MR1, IL4R, PIWIL2, ANAPC11, ZNF706, SND1, PRICKLE4, HEMK1, SNORD46, C1orf53, MCM4, RPL36A, OLR1,
DZIP1L, COPS4, ZBTB45, CKS1B, GRAMD2A, CHTOP, OGT, ARAF, EIF2S1, PRRT2, AKT3, FGD6, LINC00326, SLC25A5-AS1, SPTY2D1, TM9SF1, JRK, FAM120C, MC3R, MIR4529, EEFSEC, UBAP2, ASB7, TRIM34, MIR4683,
NF1, RPL22L1, PITPNM1, AKIRIN1, DUS1L, GCNT3, PSMB7, RASA4CP, ZNF518A, JPX, TUSC1, BBS1, PGM2L1, PRUNE1, MICAL3, H2BC6, MIR548F3, FOXP2, ZNF692, LINC00511, CPSF1, COA6, KCNK2, TRIM41, PTCD3,
MLPH, SPDYC, FAM222A, UBAC2-AS1, NAPRT, COX7B2, EHD2, CDKN2B, CSPP1, EPHB3, CDV3, UIMC1, LRP6, ZNF836, PPP1R9B, CDKN2C, DHX9, SLFN12, TUBGCP6, MPC1, UQCC4, ATP8B1, RTF2, NTMT1, GATA3,
ZBTB25, SLC25A24, GLT8D2, TEAD1, RHBDL1, CCDC136, ABHD15, PATZ1, BORCS8, TCP1, ZBTB3, TIGD4, TNFRSF19, DUSP12, TTC32, PTPRE, SPACA9, MRPS9, SCG5, LIPH, CD276, LINC00309, MEIS1, ANXA6, KCNG4,
HAX1, APBB3, IFI44L, KIF3A, SSUH2, WWTR1, RNF32-DT, CCNO, SLC39A1, SLC25A12, PRRT4, H4C2, ERLIN1, VPS53, TARS2, MIR3064, AIFM1, URB2, GATC, GNG3, RIOK3, MTCL1, LOC100129917, LYVE1, AIMP1,
PSMC4, SAMD4A, SUPT4H1, MROH7-TTC4, EPRS1, SOCS4, CHURC1-FNTB, PRPS1, FAM89B, LACC1, LRRC58, ENTR1, LONRF1, CDC42BPB, SCN2A, IRS1, SF3B4, ELAVL3, ICA1L, LIPA, SPTLC3, ACP3, DCP2, NWD1, DZANK1,
SLA, FAM76B, OPA1, LINC00460, TPD52L1, OSGEP, ARFGEF2, MIR33B, ALDH16A1, PRKCE, MED13, BTG4, ADIPOR1, NXPE3, PARK7, FABP5, MPZL2, EIF2AK4, GOLGA1, SLC52A2, SLC2A5, ENTPD6, ASH2L, ATOX1, SNAPC5,
RASSF10, ZNF771, MIR3609, RAB3C, TDRP, DIAPH1, SDAD1, SPRYD3, ADGB, BDNF, MIR4290, ERCC6, BNC2, C3orf18, PGAP2, SREBF2, ATP2A2, RABAC1, HDGF, MIR3138, TMEM100, RAB2B, PAM, SEC31B, POLB,
ANKRD18A, SEC61A2, MIR490, BCL9L, CDK8, ZCWPW1, MSH3, ST6GALNAC1, LRP10, SUMF2, FADS2, LINC00473, CCN1, SMIM26, PSMB6, ANKRD6, SLC9A8, ADD2, TLE1, CLN5, KPTN, MIR4271, MLF1, CALM1, P3H2,
DCUN1D5, BMPR1A, TIPARP, NUDT6, NKAP, LPP-AS2, CA14, LOC100129550, SELL, DHRS1, LOC400940, ST6GALNAC3, MIR197, ADM, RPS11, EMG1, TMEM255A, NDUFB10, SYNPR, USP40, FOXD1, ABCB10, UROS, PLEKHB2, CRY1,
RPL27A, EFNA5, MIR125B1, ELAC2, CDK5R1, RCBTB2, TLN1, DELE1, HINT2, MIR548A2, AKAP12, CYB561, LOC100422737, CISH, PFKP, PXMP4, CCDC141, TULP2, ZNF3, TMEM14C, GAP43, MIR3193, ESYT1, CPLANE2, RBPJ,
SEMG2, SCML1, TBC1D19, DEDD2, USP28, ZNF765, FAM8A1, PTPRB, RRM2B, WSB1, LSM5, NSUN5, CHMP4B, TCF7L1, CMKLR2, CFAP210, ATG14, NDUFV1, YY1AP1, LOC100507250, MSANTD3, TMEM94, MIR4429, ZNF2, PEX26,
SF3B2, LOC642236, CATSPERE, NUDT4, MIR4251, LINC00862, APC, SNORD104, ZNF250, OTUD7B, ZNF184, MIR4473, PPP1R26, SLC12A3, HSPA4, ANXA3, UBE2T, KIF18B, SAT1, PCOLCE, ARID1A, FNBP1L, ARPC4-TTLL3, ADGRG6, SPTB,
CYREN, C4orf33, SPG7, FKBP7, FBXL6, RPS29, JPT2, RC3H2, RBM25, DMAC2L, LOC100128164, NRARP, PYGO1, UQCRBP1, PPP1R17, C22orf23, IBA57, STXBP3, UGT2B11, NUAK1, APOA5, AHI1, PIP4K2A, BSCL2, LOC100130093,
NDFIP1, MOAP1, PFN2, UQCRH, ARHGEF11, TMEM244, SOWAHB, UBQLN2, CDYL, REEP4, L2HGDH, TMEM183A, PCMTD1, CYP4Z2P, FRMPD2, WDR53, GBE1, DNAH11, KEAP1, RAB24, DCAF7, TRMT2A, ALKBH1, TGFBR2, RPP38-DT,
MIR636, LYRM9, POLR3D, MIR563, RBM26-AS1, CPS1-IT1, WDR31, FGFR1, RPLP0, ZNF589, HMOX1, RGL3, ZC4H2, SNORD114-21, LMO1, LOC645166, EXOG, MEMO1, DRG1, SEPTIN11, ANAPC4, C9orf85, PSRC1, H2AC6, BRF2,
PJA2, RBM45, ACAA2, GORAB, SYT7, SLC25A33, SMG6, CDC42SE1, FRY, ZNF57, TENT5A, HUWE1, PRTFDC1, GINS2, IKZF2, CDK10, WAPL, CYP27A1, RPS3A, PTPRD, ZNF451, PNRC2, TFAP2C, KANSL3, PUM2,
TNS1, BPIFB2, ACOX1, SLC25A3, ZNF461, TAF10, MORC3, VSNL1, SPINK8, MIR141, DNAJC27, WNT11, VPS45, CERT1, NMT2, MYL6B, EVA1C, EIF1B, CYCS, PUDP, LOC727710, COPRS, LIG3, SNU13, GULP1,
DDX6, IDI2, HBQ1, INF2, SNORD125, MDH1B, CLDN22, PLD6, PIR, SCGN, SQOR, NPPB, RPLP2, METTL25B, SLC25A26, SKA3, CHRNA5, RNF34, PCDHGC4, ZNF625, LOC286190, CPE, ZNF584, HSF1, C2CD5,
SNX1, ZNF358, SDHAF2, MIR4263, EBLN2, SNRK, SERPINI2, SIX4, STAT2, OSGEPL1, ZNF790, MYO9B, ARL5A, PAQR9, MYNN, SLC22A4, GNPAT, C3orf38, PPIA, TMEM205, SNHG12, MIR376A2, PIK3C2A, SF3A3, VTRNA1-1,
DAP3, COL16A1, LDLRAD1, DLAT, HGD, UVRAG, DLX5, ANKRD12, ZNF670, UBXN8, ROR1, IGSF3, MRPS6, USP34, SPI1, COMMD10, CNIH4, LOC340074, CDCA4, HOXC9, PABPC4L, MIR1245B, CPN2, CCR3, KRTAP3-1,
GPRC5C, SEC62, RPL37A, SPAG1, NPL, PRNP, MIR27A, PRSS22, TERC, PWWP2A, CORO1C, IFNL1, PRDX4, TMEM161A, RPL41, SRCAP, CRACD, ERICH6, HELLS, SERPINA1, CYSRT1, EZH1, DERL1, COL14A1, LYRM1,
MALL, SEC22C, ANO6, ITGB3BP, LEO1, MIR3935, MOCS3, ATOSB, MCM10, SLC10A7, DAB2, PTHLH, COL7A1, MRS2, DDX60L, SIGLECL1, MIR611, MIR4796, KIF13A, C11orf68, BRIX1, ATP5F1C, EPHB6, RPL14, CHFR,
IL24, CFAP36, EEF1G, KCNN3, PCDHB2, PRPF18, NAA50, AGPAT3, MIR9-1, CFAP126, LOC100505666, MAP3K14, IPO4, GOLGA3, TRIO, H4C8, NDUFS3, LOC100130301, CFAP418, RNFT2, MEST, RPP38, TSPAN12, HERPUD1, FRS2,
GPSM1, LRRC3C, LRTOMT, MIR1252, CSRP1, IFITM1, SRSF7, GDPGP1, TWF1, RPL37, TIMM8B, ARNT, DHPS, ST3GAL3, RIPK4, SNORA70E, KAT8, MEX3B, PLEKHF2, SH3TC2, THAP11, GLRX2, RXFP3, SHISA2, LYPLAL1,
LATS2, LOC646938, AFG2A, GRIA4, STRN, MAGEF1, RND3, BIK, E2F2, MUSK, HMGCR, AKAP5, ABHD13, FAM131B, MICU3, VDAC1, NXT1, ZNF789, SLC29A2, SREBF1, ZNF441, FGF7, ARFGAP3, AFDN, WDR62,
AGA, GSN, NFKBIL1, BYSL, C5orf34, DMPK, ZBTB7B, ANP32A, SYVN1, DNAJB3P, RDH11, CDK13, LIPN, H1-3, MIR4469, PABPC1, HSD17B11, PDK2, DENND10, ANGEL2, LINC02875, TSC2, MIR583, MAL, HAPSTR1,
MRPS7, TRAK2, EMSY, GPD2, NCOA1, CRK, ATP2C1, PCDHGA4, CEP120, ZNF419, PLEC, NUAK2, STRADA, TAF9, FAM117A, CALHM4, NCOA5, DYNLT4, DHRS13, PPM1K, RBMXL3, ZDHHC9, CHPF2, H2BC3, RANBP9,
CUL4A, SLX4IP, LOC100506136, CPEB3, ATP5MJ, PFKFB2, ZBTB6, RERG, CDC42EP4, USP11, YBEY, SLC3A1, MYC, RABEPK, MBLAC2, RNF222, SAP30BP, GGPS1, B4GALT5, SLC35E4, OSCAR, VCPKMT, PLAAT2, PLK2, LOC441204,
RAB5C, AHCTF1, SINHCAF, ZNF99, PNP, ATP6V1B2, CFAP97D1, ZNF24, PPP1R12A, TBL1XR1, LGR4, RBM12B-AS1, LHX2, THYN1, PPP1R9A, OSBPL3, ZNF821, ZNF595, EXO1, EXOC5, ASZ1, RIC8B, SLC45A4, NUDCD3, ASNSD1,
OAZ3, RRAD, HOMEZ, SMC6, STUB1, ZNF613, TMEM237, MAFB, CASC3, PIH1D1, PEX7, CRIPT, THAP3, NIN, TUSC2, THOC1, TAF7, PGM2, RBM28, GEMIN7, SSBP2, MIR4675, SMARCA2, COX7A2L, STUM,
MIR3150A, DPF3, SAXO2, THPO, FBXW12, PSMB3, GTF2B, HNRNPH1, DYNC2I1, ALG5, PSMD4, MGC16275, LGALS8-AS1, MIR302B, RAB4A, CMSS1, MIR942, HOTAIR, ALOX12B, LRRC14, LEKR1, CACNB4, RBM4, ZMIZ2, VTI1B,
ASAH2B, METTL21A, SNORD78, ADAMTS17, ABHD6, MYO6, KCNT2, NUDCD1, CAPN1, IRF9, RAET1E, CD69, ZNF581, CCNC, CDKL3, TNRC6C, FKBP4, BZW1, GLUL, CHMP2A, PLP2, OCEL1, SLC25A29, CALHM5, TM4SF1,
NSMAF, PHF20L1, PARD3B, SP3, LOC100506474, AGXT2, CPNE7, PIGL, METTL3, IGSF11, MIR3150B, ZNF271P, CREG1, PPIP5K2, RSPO3, TC2N, ELOVL1, CFAP70, ABLIM2, LOC100268168, NR2C1, KRT18, ACTA2, WNT7B, LYSMD4,
SH2D5, PCDH17, LINC02694, KCTD10, TLR7, DDI2, CPNE4, MIR495, BRI3BP, ERLN, TIMM10, TNC, ASAH1, CHMP4A, SMAD5, WDR43, GLYCTK, HNRNPDL, CSE1L, BBIP1, SNRNP48, TBC1D15, ATG3, HMBOX1, LRRD1,
IPPK, SNORD58C, KRT3, MIR548H4, ZNF814, SERPINE3, MIR1292, WNT9A, SKIL, FAM86HP, WDR36, NME3, FER1L4, INTS15, EPM2A, TFF1, TYMP, VDAC2, COL6A5, EIF2S2, PLOD2, TEX22, STARD3NL, TMED2, TENT5B,
STK17A, RFC5, SSR4P1, LYSET, KRT7, DRD5, SNORD114-20, EPOR, PDZRN3, TBP, SETD3, ZNF516, TDP2, CHCHD3, ASTN1, BMPR2, TMIGD1, SCLT1, PELI1, EMC7, TRAPPC3, NDUFA11, ACTRT3, SDC1, ZSCAN20,
MROH8, SFPQ, ANKRD13C, NSUN3, KAT6B, SMAD6, SAMD12-AS1, CCSAP, NOL10, MAPKAPK5-AS1, EGR1, TGM2, APBB2, MOB1A, SNORD75, CALR, PDSS2, PPM1L, GON7, MIR4451, CLDN12, NCAPG2, LOC100288842, ADRM1, GBP2,
RBM10, CREM, PEX3, MKLN1, MIR3184, RPS25, MKNK1, RIBC2, CDRT4, ANGPTL6, EPHA4, SYN1, DNAJC25, CHCHD1, CYB561D1, RBBP5, TRPM4, NELFA, BOD1L1, PDE3B, SPANXN3, TBR1, SMARCC1, ZNF783, ATAD5,
TRAPPC9, TXNL1, RD3, WDR81, CD151, NFYB, RRP7A, VPS13D, CPA1, RGS8, NECTIN2, SPEN, CABLES1, GIPC1, TMTC2, AJUBA, C8orf82, CCDC142, PHAX, MAPT, MLX, RBM34, ZNF812P, TGIF1, DOLK,
LDHA, NFKBIA, SH3RF2, CSK, LOC155060, ACVR1, HIC1, CLXN, ZNF12, RB1, AQR, LFNG, KYNU, PKD1L1, ZNF185, CAMK2D, RAVER2, PAGR1, ARHGAP11B, AKNAD1, MARCHF11, NEB, SNORD110, EHHADH, RBMXL1,
AKNA, LINC01549, PAX9, NAPEPLD, LRPPRC, RFC4, DCTN2, ZNF524, RBSN, BICRA, EAF1, RPL35, CHPT1, ATP2A3, ITGB1BP2, CMYA5, HNRNPU, PPP1R13L, CFAP68, PLEKHA6, MMS19, GCC1, SUPT3H, SFXN3, TMEM168,
RAD54B, IRF2, ZFP36L2, CBR3, PDIA6, AKR1E2, GPR87, RPS27, PRDX1, VPS33B, TMEM250, PTPRF, DPP8, GALR2, SMARCAD1, MIR542, SSTR2, MPC2, ZNF322, MIR4462, ZKSCAN8, TRIM3, TCHHL1, EME1, WDR7,
ZKSCAN4, FKBP2, ZCCHC10, TIGD6, TMEM128, ERCC6L2, MYO10, PDLIM2, TATDN3, TRAPPC6B, RIMKLB, TMEM158, RPS10, MS4A15, SLC25A15, LOC652276, MIR3115, PPP1R3C, PRG2, ARL6IP5, TBC1D9, GNB1L, MRM2, MAU2, FLJ42351,
SNORD4B, CARHSP1, PERP, NEAT1, SPIN3, MIR218-2, TSPYL3, GUSBP4, SNHG15, IPO9, ZDHHC3, COBL, SLC35A5, KRCC1, CD320, POLR3GL, CD52, TRIQK, FAM225A, COQ9, ZNF644, TRAM2, ZNF34, VPS35L, TAF5L,
ZNF549, TOMM6, FOXI3, CDK6, SYMPK, POLA2, MIR3684, BABAM1, TDRD5, METTL2A, SNX33, ZNF234, MIR4519, NEURL2, APMAP, AP3M2, H2AC15, TMPRSS13, LINC00339, RNF113A, FASTKD4, MIR4650-2, DEPDC1, C1S, CNNM2,
TOP6BL, FBXO38, MST1P2, SRRM2, IQCH, NUDT2, NCEH1, ABAT, ZFYVE16, PALS1, POC1A, CTDSP1, SNORD68, PART1, HSPB8, PTPN1, MIR181D, ZSWIM5, PARN, SLC16A9, SNORD35B, MIR4733, BCAM, H2BC14, DYRK3,
ZNF239, NIPSNAP3B, EIF3F, COG6, SLC16A6, MSH6, RIF1, GPR137C, ATP5F1E, KIAA1210, TUFT1, LOC100505718, MLLT11, MIR191, NDUFC2, ATF3, RBP1, LCA5L, TTC41P, SURF6, NEK1, PCNA, LSMEM1, TARS3, LRRIQ4,
GALNT2, PTH1R, ZNF768, ST3GAL6, KCNG3, LINC00327, TIPE3, CBLN3, RPP25L, ESRP1, PTTG1, SF1, C11orf86, SELE, LRRC28, OR6F1, CHUK, GALC, CAV2, ENDOV, ARMC9, B4GALT4, IKBKG, TM2D2, CELA2A,
ALG10, DAD1, LOC100505795, CENPF, NOXRED1, BIVM-ERCC5, LRRK2, SNORD95, CHD4, B3GALT6, PRRT3, TRIP11, UBE3A, CALD1, FBXL4, PMM2, YIPF2, RTL6, RFC3, BET1L, ASXL2, NTMT2, PTH2R, DRAM2, NUDT7,
CEP89, MIR210, LGR5, ODAPH, ECE2, KLK15, DHX29, FUT9, RPL10A, RPS6KA3, RNASEK, LOC152225, ZNF696, TRIB1, ZNF45, GDNF, ANGPTL5, SNORD114-3, VEPH1, ARPC2, GRPEL2, ZNF565, DTNA, VIRMA, CYLD,
KCNC3, FTO, GDPD3, AMN1, CCR2, MITD1, GNGT1, TOB2, SLC31A1, CRABP2, NR5A2, NUP210L, PLAAT3, ZDHHC21, FOXJ3, MIR4669, OR4K5, LOC100129345, SPSB2, CDK5RAP1, TCERG1, PPP3CC, APP, ATG16L2, ACSM1,
TMEM116, POLR3F, MAP6D1, METTL2B, HAVCR2, TRIM62, LOC100128398, MUC20, SUGT1P1, POSTN, TTC9C, ARL14EP, TARS1, CXCL5, SLC12A8, CCDC150, NASP, BMP7, MRPS28, BAZ1A, COXFA4L3, KAZALD1, ALOXE3, MIR4761, S100A6,
TCAIM, RHBDD2, SYS1-DBNDD2, TPM3, INSRR, SIRT7, OBSL1, ATG7, SEMA3E, MS4A7, CMBL, KIAA0408, FAT4, ZNF48, ANKLE2, CABCOCO1, UTP3, CHMP1B, YTHDF3, PIR-FIGF, CHAMP1, SLC1A5, STRIP1, CCNL2, IL7R,
WDR5, CRTAP, FOSL2, MIR2110, ENDOG, MIR4289, HDAC5, SCAMP5, MBOAT2, COL4A1, ZNF33B, LRCH3, LPCAT4, TAL2, MMP10, CLDN16, TGFB1I1, APOL4, IL9, YRDC, SPRY1, WDR37, RASSF9, MLLT10P1, PNN,
WDR27, TTC39C, ARL1, RAD52, GPCPD1, TRPS1, CRY2, EXOSC4, SYNPO, DMRTA2, WFS1, PRRC2C, TTR, SCOC, CNTN5, CEP97, BTN3A3, DTWD1, GOSR2, JOSD2, MIR1281, FAM117B, JCAD, TROAP, METAP2,
SLC23A2, TTC19, RNF144B, MIR581, GTF3C3, NT5E, SMAD5-AS1, POPDC1, RMI2, UNC13B, MIR4784, SSPN, MIR2113, MIR3610, PET100, FOS, ZNF486, APOL6, CENPL, CRYAB, ELMO3, ENAH, MFSD12, OSBPL5, AP5Z1,
SRBD1, PPP1R3E, EPGN, SLC35G2, NQO1, BLOC1S5, SNORD65, OPRM1, KIAA0232, HMGN1, MAP2K4, BBS7, PDCD4, RNPEP, SCRN1, FRRS1L, RAN, FBL, PTMA, GARIN3, RPH3A, POLR3A, KRTDAP, EIF4E, SIRT6,
RCOR1, MIR1245A, CDC37L1, SNRPB, RNF187, SOD3, DPY19L4, AQP6, MTREX, ZNF286B, SLC37A3, ANAPC15, MIR1249, MIR432, NOP58, MTUS1, MIR148A, ARF5, TIGD7, GALNT11, LOC100131257, GDAP1L1, IRX5, CDC73, PLCD4,
ENKUR, TOPBP1, ZNF107, PRPSAP1, SACK1C, RNF152, RO60, SMIM15, DPH5, KCTD16, MIR1208, BCKDHA, FEN1, SNORD49B, MYG1, EIF2B4, THAP7-AS1, FCAMR, ADAMTS18, FBXL13, XRCC4, ZNFX1, POFUT3, OXLD1, NANP,
ILF2, SEPTIN9, SNORD101, ATP9B, SNORD114-23, FH, LOC100128361, BDH2, FBXO48, CDH10, MIR22, SNORD1C, CIAPIN1, EZR, KAT7, STEAP1, CDK11B, PPARGC1B, CLPSL1, ARPC1B, PDCL3, ZNF846, RRAGA, DYNLT2B, SETX,
UGGT1, SLC5A6, PIEZO1, CCDC34, GADD45B, TRIM6-TRIM34, CD2AP, INO80D, SF3B3, DHX57, ATRX, HECTD2, NTN4, ST3GAL4, KIAA1191, CNTN6, OST4, STC2, TLL2, FBXL19, LINC02908, TMEM245, SNORA25, GUCD1, SREK1IP1,
ZNF112, NRAP, LKAAEAR1, SLC7A7, PPHLN1, RNF43, EFCAB6, ZNF512B, PAFAH1B2, KCMF1, ZNF227, SLC15A4, DDX17, LOC100507557, TUFM, RNF166, GRIK1, CKB, TNFAIP8, IL22, CSNK1G2, XRN1, FUNDC1, HEG1, PIGT,
TTC3, AFG1L, ATP8A1, KLF3, SPATA7, ZC3HAV1L, DSTYK, GNG11, NUP214, MIR4279, DENND3, EIF5A, PNLIPRP1, HMGXB3, MIR4435-2, LOC728739, ETS2, SNX5, TOM1L1, SPICE1, PIP5K1P1, U2AF2, METTL5, DNTTIP2, SLC25A13,
PPP2R3A, NINJ1, PKP2, PDP1, G6PC2, PRRG4, LMNB1, HIPK3, HSD17B3, ABCA3, MYRIP, SACM1L, RFXANK, MIR203A, QKI, TMEM229A, MIR24-2, JMJD6, RNF115, LINC00111, HERC1, SGSH, VSTM2A, MIR103B1, ZBED3,
NSA2, DCLRE1B, PPP1R12B, CCDC171, ABHD3, RPAP3, PTPN14, YTHDF2, ABCB1, TP53, CDC42EP3, LNX1, STK40, FNDC3B, GNL3, JKAMP, LOC339529, AIG1, BLTP2, H2BC26, NFAT5, MTHFD1L, PPIL3, ZNF212, BCO2,
IFT38, RLIG1, TBCK, GIMAP6, FAM162A, SIRAL2, SCN9A, CCNL1, MRPS18C, SNORA4, PPP3CB, DDX39B, RIMS1, USF3, CT62, A4GNT, ACLY, POMT2, COA5, NR4A3, STON1-GTF2A1L, EEF1A2, MIR4439, CREB3L4, TAF1B,
CMC2, ATRAID, SGPP2, TREX1, CRYBA4, MIF4GD, NDUFAF3, LOC728613, EBAG9, UBR4, THSD1P1, PDS5B, ELOVL5, DCBLD1, ACOT8, LTBR, CSNK1G3, CTNNAL1, ZNF425, ADGRG1, TM9SF3, CLDN8, VASP, MIR3119-2, WTIP,
PECR, AKR1C8, TMEM65, SPARC, GOLGA7B, MIR376C, SUSD6, ATF6B, NPM1, MRPL1, SEMA6A, MTMR11, OSTF1, H2AC21, MIR875, NR6A1, GEMIN5, NUFIP2, TSLIG1, CCDC25, TIPIN, SETD1B, NAGK, ODAD1, TRIM44,
PCDHA10, CMTR2, TPRKB, ENY2, ZER1, HOXC10, PSMA1, EDEM2, TEX13B, IFNA8, KRTAP3-3, WNT3, SPINT2, GCHFR, CLPTM1, LOC100499489, ZSWIM3, CGB7, NBR1, ZNF81, ZNF235, HMGCL, SLC44A1, ZSWIM7, SLC50A1,
SHC4, MIR4482, MTHFD2L, B2M, HBEGF, TSPAN14, ZNF333, NUDT19, PCDHA5, MNMIP1, KTN1, SPTAN1, ZNF718, SYT15, PLAU, LYPD1, ARFGEF3, DCP1A, PBRM1, HBS1L, COX7A2, LRPAP1, CHMP6, ANXA4, C10orf67,
MRPL48, ZNRF3, DMTF1, BLOC1S6, TEDC2, SNX2, AIMP2, SPOCK1, MIR548AC, PPP2CB, MIR1305, ARHGEF3, SPATS1, C8G, ZFP62, LOC100505835, IRGQ, MIR3119-1, GOPC, CTXN3, LOC100287846, TLE4, SHC1, IL26, SNORD45C,
H3-3B, HDAC8, TMEM18, HEATR6, DNAJB2, SNORA67, FBN2, MELK, BDNF-AS, CLDN1, CDKN2B-AS1, AARS2, KLHL24, PPFIBP1, SPRTN, WASHC5, HTR7, DPM2, BCL2L13, RPS15A, ZNF570, LOC93622, CIP2A, EPS8L2, ZBED8L,
CLDN7, PODNL1, POU2F1, LTBP3, CDKN2AIP, KCNN4, CPEB4, ELF3, DNAJC9-AS1, ASF1A, GPT2, LOC100130451, SAPCD2, HECTD4, SPX, IARS1, MC1R, KCNK9, KLHDC2, ATG16L1, ELF1, SNORD15B, CEP85L, MAP2, FER1L6-AS1,
CCNB1IP1, MYCBP, LRRC52, PRR18, OLMALINC, ST14, CDC16, SNX29, PIK3IP1, TUBB6, COPS3, TAMM41, PIGB, ZNF675, DEPDC1B, TOMM40L, LNPK, MIR155, ZNF83, ARK2N, EPB41L4A, MSH4, TGFBI, IL12A, ADARB1,
ITGB6, ZNF474, MRPL55, RAB30, DSCAML1, BTAF1, CAPN5, LINC00469, ST3GAL2, ARMC5, TCF3, KLHL12, PPAN, BABAM2, MIR19A, FUS, ZNF252P, GLMP, YPEL2, FGF1, LOC100507217, TCEA3, TMEM209, SLC35E2B, RTEL1-TNFRSF6B,
HIVEP2, SLC9A7, HIGD1C, TMEM79, KPNA7, HECW2, KIAA0040, TRMT11, OPA3, SERPINA3, NDUFB3, TRIM24, ZNF567, ARL6, RSPH4A, KLF10, NEURL1, ZNF35, MIR378D2, TTC39B, CTNND1, RAD54L, YOD1, TESMIN, MSANTD2,
RUFY2, RPUSD2, IQGAP2, CPB1, SCO2, DHX34, HIPK1, NOLC1, LOC399715, RAD9B, RAD18, SMIM11, CEMIP2, ZMYM5, ISLR2, NOC3L, HOXB7, LOC440600, ZNF500, HOXA5, PRKD3, TRAF2, RNF11, CDCA2, MIR302D,
RNU5F-1, TRAPPC10, KRT8, ALPL, UBE2Q1, KCTD15, MIR345, ATF7, INSL4, PMS2P4, ING3, ADAT3, AP2A2, KPNA1, PRORP, CNOT6, TRIM37, CYP2S1, NME6, PRR34, SLC39A11, TEX10, KIAA0513, HSPA13, WDR4,
MAP2K1, TMEM253, SSC4D, MED10, LOC645513, ABCC5, KIAA2013, ACAD9, LYRM4, MMAA, GDAP1, EHBP1, NFX1, NPRL3, CSKMT, MCU, VPS37C, MIR4296, MIR4764, SNORA84, KRT222, DECR1, MAOA, RICTOR, NEMP2,
TSLIG3C, DNAH3, MIR1279, RNF182, DBP, PGR, CCDC198, KLC2, MYSM1, LINC00314, ANTKMT, PTAR1, ALKBH8, MED17, FERRY3, CENPE, GTF3C6, AMOTL1, PPP4R1, SLFN5, RUNX1T1, ZYX, DLST, NPR3, MZT2B,
LRRC57, TP53RK, CDC40, ANKRD37, NRAS, DCAKD, PXDNL, MOCS2, TMEM60, MMP12, KIAA0586, SLC35H1, PTPDC1, ANKS3, EXO5, MIOS, ANGPTL8, MIR4256, UTP4, CNKSR3, TMEM51-AS1, PTP4A1, MIR4644, GPNMB, SCRIB,
UFSP1, WDR83OS, PPFIA1, LETMD1, SMARCAL1, LRRC15, C8orf33, SLF1, METTL16, LZIC, KLHDC3, VPS41, GASK1A, SERTAD4-AS1, LINC02913, ALG11, PSMD7, LDAH, USP31, DCTPP1, DUT, GARIN2, MIR4647, ALG14, KIAA1143,
KRTAP5-2, CHST7, LUM, SNORA27, MYLK4, NCBP3, PRSS3, NUP153, FOXA3, NUDT16, TGFB2, GABARAP, RAG2, IZUMO4, CRAT, ZFYVE27, PRSS30P, SEPHS2, RHOH, NRGN, AFTPH, TRAF5, ADGRB3, CIMIP5, CSNK2A3,
CDC42, IQCF6, COL25A1, SPOCK2, ERRFI1, SKP1, SNORA10, TMEM40, MIR1538, MAPKAPK2, TEX264, CITED2, G3BP1, LUC7L3, DUSP28, JAM3, PLIN2, EEA1, HELB, EMC3, H4C11, ARHGAP40, ZNF85, MIR3926-1, HAGHL,
REXO4, STOML1, MXRA7, TRAPPC2, TRPV3, CDC26, LIMS1, KIF15, APOA1, HPD, EIF2AK2, DOCK9, IRAK1BP1, TANK, UBC, SNHG9, NEK8, MSL2, SEC24A, CENPS-CORT, HERC6, PTENP1, CNNM1, ZNF384, GNPTG,
BLMH, NEK7, RASL11B, RPL17-C18orf32, TANC1, RPL27, GGH, MIR4638, MIF, BOP1, MARK1, CCP110, TSLIG2, ALAS1, COPB1, PAIP2B, UNK, TNRC18, XRN2, HAPLN1, FNTA, TBC1D8, DHRS4-AS1, MICALL2, RBX1,
PREX1, SLC25A39, EVI5L, UBAC2, FGA, MAS1, TIMM10B, GRM7, AKAP11, TMEM177, OLFML3, DDX56, TTLL5, GDPD4, RNASEH2C, NUFIP1, ACP2, ZC2HC1A, PPP2R5B, FBXO27, NCOA3, GCN1, SPOP, CAMSAP2, ZYG11A,
C18orf63, BNIP1, MIR3179-3, CAMK2G, RNF19A, NUBPL, SLC31A2, GALNT3, PAK1IP1, SQLE, C17orf67, CTSD, GPAA1, LOC728730, MORF4L2, METTL4, FAM78B, CADPS, ZCCHC24, NOD1, COL5A2, LARP1, TOGARAM1, GNG2, KMT5A,
RPL35A, NDUFS6, C4BPB, PA2G4, LOC100630918, PSMD1, ARHGAP23, RSRC2, PHLDA2, ACTR1A, TMEM266, GMCL1, COL12A1, PQBP1, LRRC8B, DCTN6, OR2F2, MAN2C1, SRSF6, CCNG1, RANBP3, MUS81, DEFB110, MTA3, MAX,
TRIM8, UBA2, PPIF, VEZT, GGT5, HSD17B1, MRC2, APRT, ATXN7L3B, VRK2, EIF4A2, HDAC1, PET117, PDE12, IL6ST, IQCK, GPHN, BMAL1, MIR4757, SYNRG, IFIT1, TBX1, CHMP5, ZNF776, TEX14,
DEF6, FUNDC2, MGAT1, RING1, LOC100132356, COMMD3, RFX5, CRLF3, AGPAT4, EAPP, H2AC4, GOLGA7, PKP4, R3HCC1L, MIR3646, EEIG2, BMF, INHBA, SAE1, SNX30, UPK3B, SERHL, POGLUT3, ZBED8, NEURL4,
MIR4725, NRP2, MIR4273, SCP2, YAP1, FFAR2, OR4D1, LOC284648, STYXL1, AGO1, THBS1, ADCK1, SCFD1, ZHX2, C6orf141, SERTAD4, VASH1, LCOR, RUSF1, LOC389033, CCDC107, AP5S1, TRIM22, ARHGAP31, FAM32A,
RCE1, NDST1, ADAMTS3, SPCS3, HDAC7, DCAF10, UCHL5, NUDT16L2P, CHST11, PAAF1, RAD23A, RAG1, ANKHD1, LOC100288748, KCND1, AHNAK, ELAPOR1, CBLC, BATF, NARS2, RNF8, PRPF38A, SNORA17A, H3C4, SLC2A2,
MAD1L1, SAP30, JARID2, DANCR, RPL36AL, ZNF780B, CNOT4, ZNF665, RAET1L, ZNF853, ZSCAN9, ZNF438, POLK, TANC2, MTRNR2L3, OSBPL8, RAB26, ILF3, CNR1, ME2, RNF151, SLCO2A1, TRIP4, MYL6, CTCF,
FAM184A, SLC38A1, SLC25A10, LOC645434, ZNF826P, LINC00265, SUPT6H, NFS1, VWC2L, IL9R, ABCC11, VAC14, RNFT1, BIRC2, TSTD2, YWHAG, RXRA, TSC22D2, HAO1, AURKA, SACK1B, TMEM106B, MRFAP1, BRPF3, DERA,
LOC728752, SLC2A10, MIDEAS, STK10, ATR, DCLRE1A, DPP9, LRSAM1, UBA52, FAM110B, TTC23L, SLC16A5, VTRNA1-2, FSHB, NUP98, RHOA, FBXO7, NOP56, PIM3, LOC284080, CDKAL1, BMP5, UEVLD, SMC4, CDC50B,
FLNC, COL10A1, RNF128, YEATS4, MRPL57, TRIAP1, SLC30A1, ANKRD49, RAB17, GPRASP2, SLC19A2, LOC150776, MS4A6E, WNT6, MLLT3, DHRS7B, DSEL, GUCA2B, RARA, PSMD8, FAM168A, MIR4681, TFEC, TAS2R4, DPH7,
FCHSD2, SLC41A1, EFR3B, USP18, TLN2, VMP1, PPP1R15B, ZXDC, ZNF786, GALNS, ARHGAP35, ALDH2, IRAK2, SRD5A2, PIP5K1B, RBM18, RORC, LINC00313, ARL6IP1, MIR1915HG, TMCO1, H2AC18, GJA1, LOC643542, FNDC8
